SMP1 (Smp1p)
Saccharomyces cerevisiae, TFLink, small- and large-scale evidence

Targets (236):
PXA2 PXR1 RPL12B SMF1 SGE1 YPC1 RPS29B PAC1 GTO3 ARA2 RPS24A RPL12A ICS2 ECM19 COS3 TY5B KEI1 DCG1 GLC7 CWP2 KTI12 VTC1 ART10 GEX2 FLO10
HXT9 FLO11 RPL11A TY1B-H YEF1 FUN26 IME1 RPL16A SBE2 GVP36 YRF1-7 MDM31 CCP1 REC114 SPR3 VIK1 HKR1 GEX1 PTC2 PAU21 TMS1 ROX3 YRF1-4 MNN9 CWP1
PIR1 RPL19A MSR1 SIA1 CGR1 TY4B-P MNN1 HXT14 GAT4 SPL2 PAU8 YRF1-6 BAG7 FRS2 IWR1 YPR1 TOP2 ERR1 YPS5 AAD14 CST9 PAU20 SIN4 ATP22 RPL23A
PCA1 SDH1 SBP1 SCS22 SNF4 TSR1 EEB1 TLG1 ARN2 SFL1 AAD3 RFA2 AIM25 MTR10 YRF1-3 RPC19 PAH1 PAU19 VMS1 MRX3 MAK3 FLO9 YPS6 RPS9B FET3
PAU13 HOL1 PAU6 APL3 HOG1 YRF1-5 EXG1 WSC4 GND2 FZF1 LRP1 MRPL16 PAC10 HXT17 TIR1 SPT14 ATP10 CCW14 ASH1 GAC1 STE23 VBA5 PAU3 EGD2 MTR2
RPS22A IRC4 CHS3 STL1 KRE6 ECM38 URA7 BCH2 RPL21A VTC3 HXT12 RPL31A ACF2 DFR1 ESP1 CTF19 SRO77 INO4 AIF1 ECM34 AXL1 ERR3 STF2 SOL2 RAD30
MUM2 MGA2 PPH22 FRE1 RIM101 BUL2 SWI1 BUD19 YRF1-1 CCW12 PAU4 FYV10 UBI4 TOP3 UTR2 PDC6 SIR1 BGL2 SUL1 FET4 CTR1 SMP1 YRF1-8 SDL1 PIR3
ALD5 SRB6 LAM4 IMA4 YOR1 SLT2 SSB1 RPL36B UME6 PCL1 IMA2 TKL1 COS2 IMA3 PAU16 HOT13 NTC20 EMW1 PHM6 HXT11 BI4 CIS3 PAU12 PHO89 TRE1
BUD22 MAL33 NRG2 ELC1 RPS19A MCH4 YLF2 VBA3 CPR2 VPS55 PAU1 YTP1 HNM1 GAT1 WHI3 TY1B-LR1 SYF1 PAU9 CFD1 GPT2 PDX3 PGA2 GRX5 SRL3 AKR1
SSK22 RPL7B SQT1 TY1A-H ECM15 PAU18 ALD2 SOR1 COS10 CDC20 RUP1
